# positive regulation of telomere maintenance in response to DNA damage

Organism: Canis lupus familiaris
Source: Gene Ontology annotations
Aspect: biological process
Evidence codes: IEA electronic annotation

Any process that activates or increases the frequency, rate or extent of telomere maintenance in response to DNA damage.

Genes annotated directly: involved in, IEA (9):
ACTR8 INO80 INO80C INO80D NFRKB RUVBL1 RUVBL2 TFPT YY1

Identifier: GO:1904507
Synonyms: positive regulation of DNA damage response, telomere maintenance; up regulation of DNA damage response, telomere maintenance; up regulation of telomere maintenance in response to DNA damage; up-regulation of DNA damage response, telomere maintenance; up-regulation of telomere maintenance in response to DNA damage; upregulation of DNA damage response, telomere maintenance
Parent terms: is a positive regulation of telomere maintenance; is a positive regulation of response to stimulus; is a regulation of telomere maintenance in response to DNA damage
Regulates: positively regulates telomere maintenance in response to DNA damage
